Organism: Homo sapiens
Source: Harmonizome dataset GO Biological Process Annotations 2023
Set type: biological process
Association: gene-biological process associations from curated gene annotations
Measurement: association by literature curation

Genes (7):
- DNAJC10 (DnaJ heat shock protein family (Hsp40) member C10)
- ERN2 (endoplasmic reticulum to nucleus signaling 2)
- PARP16 (poly(ADP-ribose) polymerase family member 16)
- PTPN1 (protein tyrosine phosphatase non-receptor type 1)
- VAPB (VAMP associated protein B and C)
- XBP1 (X-box binding protein 1)
- ERN1 (endoplasmic reticulum to nucleus signaling 1)

Gene set: IRE1-mediated unfolded protein response
Link: http://amigo.geneontology.org/amigo/term/GO_0036498
